Gene set: Apical junction complex
Species: Homo sapiens
Database: Enrichr library Jensen COMPARTMENTS
Set type: proteins located in a subcellular compartment
Resource: http://compartments.jensenlab.org/

Genes (128):
EPB41L4B, CLDN2, MICALL2, SHROOM2, ADCYAP1R1, DLG1, LIN7A, CGNL1, LIN7B, VASP, DLG3, MAGI1, MARVELD2, FRMD4A, RAPGEF2, CLDN10, VAPA, EPCAM, JAM3, LIN7C, SORBS1, CLDN9, CLDN4, FRMPD2, POPDC1,
RAP2B, CLDN18, NPHP4, RAB13, TRAF4, FZD5, CLDN17, C1QTNF5, POF1B, CLDN14, PLEKHA7, CLDN16, CAMSAP3, JAML, ARHGAP17, EPPK1, STRN, CLDN6, CLDN20, MAGI3, NECTIN2, WNK4, CLDN15, PATJ, CDH5,
NECTIN1, NECTIN3, IGSF5, TBCD, MTDH, CLDN7, MAGI2, CDK4, JUP, CTNNA1, CCDC85C, CLDN8, AMOT, PKN2, ECT2, FRMD6, CLDN12, F11R, CLDN22, RIGI, MPDZ, WNK3, CTNND1, CXADR, PMP22,
PARD3B, RHOA, NHERF4, USP53, CLMP, SYMPK, ESAM, AMOTL2, CLDN23, TJP3, PARD6A, AMOTL1, PARD6G, CLDN1, ASH1L, PALS1, CLDN3, CTNNB1, TGFBR1, VCL, PRKCZ, PLXDC1, CGN, CCND1, SHROOM3,
ARHGEF2, TJP1, TJP2, JAM2, NHS, MPP7, OCLN, LOC100288814, CLDN25, TJAP1, CDH1, CLDN11, PARD3, UBN1, RAP2C, APC, CLDN19, SYNPO, NPHP1, CLDN24, RPGRIP1L, AOC1, MARVELD3, PRKCI, PARD6B,
CRB3, YBX3, CLDN5
